regulation of transcription by RNA polymerase I
Gallus gallus, Gene Ontology annotations

Any process that modulates the frequency, rate or extent of transcription mediated by RNA polymerase I.

Identifier: GO:0006356
Synonyms: regulation of transcription from Pol I promoter; regulation of transcription from RNA polymerase I promoter
Parent terms: is a regulation of DNA-templated transcription
Regulates: regulates transcription by RNA polymerase I
Child terms with annotated genes: negative regulation of transcription by RNA polymerase I (7); positive regulation of transcription by RNA polymerase I (20); regulation of transcription of nucleolar large rRNA by RNA polymerase I (11)
Aspect: biological process
Evidence codes: IBA biological aspect of ancestor; IEA electronic annotation

Genes annotated directly (2):
- BNC1 (basonuclin 1): involved in, IBA
- PRR7 (proline rich 7, synaptic): involved in, IEA

Further genes annotated to more specific terms (25):
- UBTF (upstream binding transcription factor, RNA polymerase I)
- EIF2AK3 (eukaryotic translation initiation factor 2 alpha kinase 3)
- DDX11 (DEAD/H-box helicase 11)
- GLTSCR2 (glioma tumor suppressor candidate region gene 2)
- WDR43 (WD repeat domain 43)
- RASL11A (RAS like family 11 member A)
- SMARCA4 (SWI/SNF related, matrix associated, actin dependent regulator of chromatin, subfamily a, member 4)
- NOL11 (nucleolar protein 11)
- DHX33 (DEAH (Asp-Glu-Ala-His) box polypeptide 33)
- LYAR (Ly1 antibody reactive)
- MACROH2A2 (macroH2A.2 histone)
- ATF4 (activating transcription factor 4)
- UTP15 (UTP15, small subunit processome component)
- ERBB2 (erb-b2 receptor tyrosine kinase 2)
- ACTR6 (ARP6 actin-related protein 6 homolog)
- H2AFYMACROH2A1 (macroH2A.1 histone)
- HEATR1 (HEAT repeat containing 1)
- WDR75 (WD repeat domain 75)
- CREBBP (CREB binding protein)
- MTOR (mechanistic target of rapamycin)
- SMARCA5 (SWI/SNF related, matrix associated, actin dependent regulator of chromatin, subfamily a, member 5)
- MAF1 (MAF1 homolog, negative regulator of RNA polymerase III)
- SMARCB1 (SWI/SNF related, matrix associated, actin dependent regulator of chromatin, subfamily b, member 1)
- IPPK (inositol-pentakisphosphate 2-kinase)
- PWP1 (PWP1 homolog, endonuclein)
